PMC10273900-pat-0090-0166-s01.pdf-6-TP53 TP53
Homo sapiens, Enrichr library Rummagene transcription factors

Study: PMC10273900
Set type: gene sets mined from supplementary tables of open-access papers
Resource: https://rummagene.com/

Genes (12):
- AKT1 (AKT serine/threonine kinase 1)
- BRAF (B-Raf proto-oncogene, serine/threonine kinase)
- ERBB2 (erb-b2 receptor tyrosine kinase 2)
- ERBB4 (erb-b2 receptor tyrosine kinase 4)
- FBXW7 (F-box and WD repeat domain containing 7)
- FGFR3 (fibroblast growth factor receptor 3)
- KRAS (KRas proto-oncogene, GTPase)
- MET (MET proto-oncogene, receptor tyrosine kinase)
- PIK3CA (phosphatidylinositol-4,5-bisphosphate 3-kinase catalytic subunit alpha)
- PTEN (phosphatase and tensin homolog)
- SMAD4 (SMAD family member 4)
- TP53 (tumor protein p53)
